Gene list: AR 20517297 ChIP-Seq VCAP Human
Species: Homo sapiens
Database: Enrichr library ChEA 2022
Study: PMID:20517297
Set type: target genes near binding peaks of a transcription factor in ChIP experiments
Resource: https://maayanlab.cloud/chea3/

Genes (1604):
RPUSD2, THRB, SMARCA2, TLR10, HTR1A, CHERP, NR1H4, INPP5A, TAS2R16, SLC22A8, AFAP1L1, HYDIN, OR51E2, NOP58, THAP9, PTPRF, CD163L1, WDR13, DENND1A, AP3M2, SH3BGRL3, OR1L3, ENTHD1, ACOX3, DRG1,
PKD1L1, SHC3, ST8SIA5, DPF2, PRDM14, NUDCD3, RGS12, ZNF160, PDE6H, SAMSN1, RALY, RTN4, FAM110A, IGBP1, HSD17B13, ADAM32, SLC2A7, STRA6, WDR43, KCNN2, BEND7, ZNF234, HSD11B1, SORBS2, PYDC2,
CTSW, GATC, PGLYRP2, RECK, SLC10A7, SPATA2, TBKBP1, BNC1, DENR, ATL3, OR10T2, PIK3IP1, HEATR3, CLPP, KCTD21, HK3, S100A12, TTC21A, WFDC13, CPAP, BBS1, MTBP, MCFD2, LZIC, DNAJC28,
ZNF274, GADD45B, KRTAP5-6, SPRY1, CBY1, PPARA, SLC1A2, NUAK2, ZNF592, ST8SIA2, HOXD1, AGR2, DNM3, OR2A7, ATP8B4, HAO1, POP7, GBP6, AKAP1, LIFR, CACNA1C, LOXL1, MYBPH, KRT10, ARMC2,
BCL11B, TRIM7, ARGLU1, EPS8, SIGLEC8, MEIG1, USP26, DMRTA1, ASL, CLPB, ZNF835, TMCO4, ARHGAP32, NDUFAF2, PIGB, LACTB2, PFKFB4, ITLN1, PCGF2, CTAGE4, GAP43, XRCC6, PEX1, HRH2, TUSC3,
UCP1, SLC1A1, ATP1B2, TXNDC17, LRGUK, TMC3, CD244, ETFA, PNLIP, ZNF341, SCAI, AADACL2, RNPEP, ENPP7, G6PC2, MMAB, ZBTB34, RANGAP1, MPPED2, PITPNM3, ANKRD45, RHPN2, UVRAG, TMED8, ERGIC1,
SARS2, SNX14, TMEM11, AGPAT3, PRG3, PTCH1, EDDM3B, LRRFIP2, ERAP1, POU5F2, DCK, SLC14A2, ERAL1, PRPF3, MPZL1, MAML3, CHIA, IFNA8, NAPEPLD, TOX, ADD1, PRKCI, OBSL1, COL27A1, CAPG,
RGP1, ACER1, OLR1, ZFYVE26, HERPUD1, RAG2, FAM9C, GC, FCRLA, UBE2W, ITGB1, THBD, GPR119, CAV2, KATNAL2, LIG4, GBE1, ARFIP1, PRSS55, APOC4, ZNHIT2, COQ7, CHAF1B, SYTL2, HCLS1,
DEFB128, TGOLN2, CALML5, ALAS2, TMC1, FGFR1, CXCL1, ATXN7, DPH5, PCF11, CDK5R1, HOXA5, SHPK, SPTBN2, OR8H1, SERPINA10, ZC3H10, PRKDC, NR3C2, BTBD1, SCAPER, CCDC88B, TMEM220, FAM149A, CLC,
UQCRC1, BTBD17, NME4, BAZ2B, ANKRD1, CREB5, IDH3A, ZNF551, DGKI, ALKBH3, STRA8, LCE3C, NIPAL4, MORF4L1, TBC1D12, PPM1J, CITED1, DRD2, ASAP1, FTH1, VAMP3, SLC46A1, TM9SF3, SMC6, AJAP1,
NYX, FBXO44, HEYL, MYBPC2, RCCD1, ACTL6A, GSTA3, ETNK1, OR10K1, DLG2, AFG2A, MICAL1, NWD1, PPP1R3B, ZNF784, CACNA1D, PLA2G4C, SBK2, CTNND2, LAMC3, ZNF200, ALOXE3, TEX15, AR, RCL1,
SLC25A4, STOX2, GPR155, PIK3R4, TM9SF2, ASF1A, MORN2, RPL37, FBXO6, BHMT2, AGT, WFDC10B, DNAJC12, NPEPL1, EFR3A, FAM47E, PPIAL4F, GRAMD4, COL10A1, TXNIP, NGDN, PKNOX2, CRH, HS6ST2, DRAP1,
CD34, TSHB, CWC25, HOXD8, PLAG1, IFT56, MGAT5B, PRKG1, BOC, WTAP, CHST11, CPO, SLC13A4, ZDHHC23, GPRIN1, EGLN1, TTYH3, BCAP31, SNX4, TARBP1, MRAP, LYZL4, CENPK, TM7SF2, HOXD13,
TRIAP1, KLKB1, BTNL3, MAN1A2, LIX1, MAL2, CLEC7A, MYO1C, PUM2, CST8, SLC35H1, MSH3, AP3S1, ATXN3, C8B, OTOF, DNAJC6, IP6K3, DNAJC19, TMF1, TP53INP1, DPEP3, RTP1, PPP1R9B, LIMD1,
OLFML1, RNF17, CHMP1B, CNPY2, RERG, KCTD4, AMELX, SFRP1, IL13RA1, KDM1A, ATF7IP2, KTN1, ZBTB44, IL15RA, EGLN3, PF4V1, NUDT10, FZD5, PALM, KIR2DL1, MDM2, CD58, FYN, TLE1, LUZP4,
RAB1B, EEPD1, CRYZL1, MED9, PPM1K, DEFB114, ARHGDIB, NAA40, CDH5, TPK1, CTNNA1, SLC7A11, ARHGEF37, STAMBP, NRG2, KLRF1, NUP62, CAPN10, CCDC127, MTFR1, AGGF1, MYLK4, TSC22D1, HEBP2, RGS20,
ZFP36L1, TLR4, UBE2F, PTPN3, GCC1, ADRB1, ABI3, ZNF395, KLK2, CDY2B, RIN2, RBM45, GFM1, BCL10, SPRR1A, IFNA2, TAPT1, PLA2G12B, RCOR1, CCDC110, MACROD1, PSMG4, PDE8B, MMP2, ENPP2,
CYP4V2, SYT12, FOXN1, OR2A25, RAB6A, KIF7, PTGER4, CHST4, SGSH, SAMD4B, PIH1D2, WDR47, MC5R, SLC6A5, PPP1CC, THUMPD2, LSR, RPL23A, PIP, OR10G2, CES3, SPAG4, PIK3C2B, FLOT2, IGDCC4,
CCNL1, FERMT3, FKBP11, SRXN1, LRRN4, NOTCH3, ENTPD2, FOXF2, KLF3, RBX1, MYO1E, ATP6V1H, CISH, RNF41, CTAGE6, FAM110C, LRP5, LCE1D, GSTO2, STRN3, SLC38A1, IGF1, OGFOD2, EML6, ANKRD27,
TKT, NRP1, F11R, HELZ, AIG1, SIN3A, APOD, TSPAN32, KRT37, PASK, EIF4E, ENPP4, AIFM1, RRAGC, MSTN, IQCH, PMCH, BMP6, KLK8, RGMA, PPIL4, TLR8, IFT57, ATXN10, TMED4,
MATN3, VPS33B, GUCA1A, SHE, TCN1, ZNF383, HAMP, KCNC2, MAP3K11, GMPPA, C2CD2, COG2, FBXO21, LEP, PTN, SON, CCL27, RND3, CLDN15, CX3CR1, GSX1, RNF222, VPS8, MTMR12, AUTS2,
CA12, WNT2, TMEM170B, RAB25, AGA, USP20, RNF144A, GABRG3, FAM13C, TMEM109, OPALIN, HDAC9, DACT1, PAG1, UBAP1, RPN2, RNF185, FABP2, PRDM1, FEZF2, COL25A1, KIAA1614, OR52I1, OR52K2, CORT,
LDHAL6B, DBT, AP4B1, E2F3, SLC25A36, SBNO1, SLC5A7, PLCG2, USP7, RABGGTB, UTS2, SLC17A2, PIP5KL1, ANKRD42, MFSD2B, GAL3ST3, ABCC1, AKAP8, EPHA2, FTSJ1, ERCC8, ZNF462, CTSG, TMPRSS5, SEL1L3,
TMEM198, MMP7, RNF111, RCBTB2, ZBTB32, HMGA2, GPX2, CDHR3, FBXO27, PGBD3, SLC17A4, RAB31, SLC38A9, CRISP3, LSM4, MVK, CGNL1, IGSF8, TP53I11, MYL12A, USP31, FRAS1, RBM25, VNN2, KRT5,
LRP12, UBE2L6, TSPO, MRPS16, TRIB1, SPRR3, RFX3, NANOG, LETM2, CCDC81, GXYLT1, EDF1, BTBD7, OR10H2, UFM1, EID2B, TCP11L2, HIP1R, SCML1, LRRC1, PLXNC1, ARMC7, ADAMTS7, NOSIP, MRPL48,
ST6GALNAC1, DYNLRB1, PGPEP1L, DNAJC15, PRDX5, GP5, CLNK, CACNG6, CCDC85C, CYP1A2, RRAGD, OSBPL9, HTR5A, KCNJ2, ATP2A3, NOL11, EXOG, PSCA, FBL, RPF1, DDX3X, CD99, SLC14A1, CCL4, CCDC33,
NDUFB2, CDCA2, NET1, OR4D9, SRRM1, CDK8, TYW2, SIGLEC6, SHISA3, RDH11, BRD7, PRKD1, TRRAP, QKI, IGFBP1, PTH, ZNF565, ZNF697, UBLCP1, USP13, MRPL33, SENP1, CALB1, GOSR2, DDX17,
EIF1, PGM2L1, MTX2, KLHL9, FXYD2, CHRNA3, PATL1, ENOX1, HOXA7, GM2A, MXD3, POLR3E, BEND6, SLC22A10, CAPN14, DEFB121, MEF2D, TF, ZBED5, FGA, AFG3L2, ACOT13, MFAP3, ITIH2, B3GAT1,
ACTN3, ZNF93, MAP4, KLF2, RXFP2, SLFNL1, PARD3, TAGLN, FMNL1, PDIA3, CDYL2, TSPAN6, TSNAXIP1, BBOX1, LEPROTL1, TSPAN14, DEFB134, TMCC2, GPRC5D, NPAT, TEX261, HSD3B2, WNT5A, TNN, OAS1,
RAB30, COG3, PTK2, KCNH6, TXK, DYNLL1, ZMYM5, TRIP10, RFX8, USP39, GIP, TRIM32, INHBB, KRTAP15-1, BMP4, PPP2R2B, GGCT, GNA13, MND1, SEC14L5, SOCS3, GLRX, PRPS2, HNRNPH1, CYP24A1,
PDPN, NFATC2, ART4, ME2, VLDLR, SLC22A2, CCNA2, DNMT3L, OR51D1, BAALC, HOXA4, AMN1, BHLHE40, SLC25A30, RAB35, SHMT2, CD164, PHF21A, CDCA7, PON3, OMP, VWA3A, KCND3, POLA2, OSR2,
HRH3, BAX, NEIL2, CRNN, SUFU, TMEM38B, MRPL38, TSGA10IP, ZNF480, VWA2, STAM2, ALPI, FAM8A1, APLNR, CACNG5, KYNU, PWWP2A, ISLR, MLXIPL, SLC30A8, OR2A14, ICAM4, PAPSS1, ANKRD33B, CTNNBL1,
RTP3, SIX4, CRTAM, SH3BGR, PDK1, SNRPA, ELMOD2, ZFP64, FOXD1, RTN4IP1, UGT1A7, FABP12, RUVBL1, ADI1, RPRD1B, ZNF660, MTMR14, GPR152, CYP2U1, FIP1L1, KLHL34, PSTPIP1, GPR83, SCNN1B, SYT14,
PRPS1, ZNF582, OR5K1, TPH1, HCN4, ERRFI1, GYPB, ZNF566, PAICS, AGTRAP, SPR, SLC18A1, TFCP2L1, RPS6KA5, PCBP1, TRPC6, FHAD1, CAPN1, TMEM138, CD300E, KRTAP19-8, FGF17, LGALS3, KLC1, LMX1B,
ZNF677, CASQ2, CYC1, FLII, CTNND1, MOCS3, OR9Q2, ZNF563, KIAA1217, SNRNP27, KRTAP10-5, KCNIP1, POLB, CD63, CHMP2A, RPS6KA6, SDS, UST, KLF9, GALC, SLC25A45, MRAP2, GOLT1B, ST6GALNAC5, POU5F1B,
LMBR1, CAPN13, CNIH3, CDK2AP1, GALNT6, MTMR2, KLRG2, ZNF595, CA6, PSKH2, MATN2, TTC1, SCLT1, STIM1, ZDHHC6, ATAD5, NIP7, TSHZ1, COPS7A, PSMA5, CNOT6L, GGN, RGL4, CSGALNACT1, FLI1,
ANKRD33, BBS10, ADRA1B, GPRASP2, RFX7, ANKRA2, SLC7A6, SUPT16H, RPS6KB2, KIF23, RPN1, ACOT7, MAP2K1, GYG1, PLA2G6, ADAMTS8, FEM1C, SLC9A6, NDUFS2, MRPL44, GSTM2, DDX18, ZNF678, THBS2, PPP1R2,
SLC30A10, APOA4, PCDHGA3, ALG2, NCKAP1L, ZFYVE9, PTPN22, FRMD4B, CD79B, IFI27, SFXN2, ALPL, SPTB, NFE2L1, ULK3, CRYAA, RLF, IGFL1, NDRG1, ZNF805, DCAF11, CACNB3, METTL6, TCP10L, TOP3B,
SPESP1, TTLL11, PSMA4, ITPKC, TECTA, PNRC1, PARS2, HAPLN3, PDCD7, ANXA2, PARVA, STARD3NL, LARS2, OR1J2, ZNF641, NPY1R, DHX36, IGSF9B, DCUN1D4, GPD1L, WNK2, TSSC4, FOXE1, PPP1R3G, REPIN1,
IFIH1, OGG1, TMC7, CLU, PGK2, ULBP2, TXNL1, TBC1D4, RGPD5, ACYP1, ARL4A, RAD51C, YIF1B, ANAPC1, MAX, SLC22A5, HTR1D, PTX3, GADD45G, USP50, RRH, ANKRD34C, TDRD6, PTGS1, MAGEL2,
CTNNAL1, SSTR4, RBMS1, ZNF740, AK5, SLC25A15, OR6K2, OR2A5, ZMYM4, FLCN, TOM1L1, NLRP13, NECAB3, DCLRE1B, SLC20A2, UGGT1, BMP2K, ELL2, UBE2Q2, BCAS3, ZSCAN2, RETNLB, DYRK1B, CMBL, ADARB2,
SDF2, CXCL2, KRTAP1-5, OPN1SW, RAD9A, KLHL8, CHPF2, GLT8D2, PRSS50, TRDMT1, KCNJ6, MTRR, KCNQ1, TMEM9, ARHGAP11A, RSPO2, FAM13B, NOM1, OTUB1, CD3E, DCD, SPRR2G, SLC35C1, RNF31, MED23,
RPL36AL, PPP1R12A, APOC2, SPRR2B, BRD4, NOXO1, FGL2, ZBTB24, GRHL2, ABHD5, IFNA5, HCRTR1, LELP1, PLIN1, PGM1, F11, LCN2, OLIG3, BAZ2A, ZNF483, EFR3B, LCE2B, PHLDB2, TRAM2, XKR8,
TSR1, POFUT1, SLC7A9, MSL1, ZNF438, NLRC5, FOXN4, RASGRF1, CEACAM6, WWC3, HOMER3, NNMT, DEFA1, HINFP, XKR5, ALDH7A1, FAM167B, NEB, ST14, SLC5A12, PPFIBP2, ZNF329, BCAS1, STAT1, RABGAP1L,
SLC12A8, KIF20A, PPTC7, MIER3, TMEM17, GLUD1, TMEM132E, DTD1, ANP32A, EXT2, PHOX2B, ATP8A1, PGM2, OR10A7, STIP1, ADAM20, ANKRD52, TNKS2, HAO2, RPL22, IP6K2, PDHX, PDE6A, UPP1, ORMDL1,
IRX5, PCSK2, SLC5A8, ZNF780B, TMX3, SPRR4, KDELR1, RALGAPA1, STAT4, SLFN12, EIF3D, TPCN1, EXO1, NKX2-6, ZBTB8A, CCL3L1, FAF1, DDX52, PSEN2, IL12B, PECAM1, UGT1A8, COL4A1, ITPRIPL1, DNAJB4,
SPDYE5, CC2D2A, GBA2, NIPAL2, MIER1, SNTN, SUMO1, PLEC, MTMR11, SOD1, STT3A, RC3H2, VTI1A, LRRFIP1, MAP1A, PYGO1, TTC5, HIBCH, GPR149, ZNF768, TBXAS1, SEC22C, CHST10, FRMD3, NAV2,
ESR1, ACY1, MYO3B, STRC, RPS3, PDHB, NTRK3, SLC75A1, MAP3K4, GMDS, WDR48, RFX6, SLAIN2, PIAS3, EHF, EYA2, GOLGA6D, NEDD4, GPR17, SIX6, PDZRN3, SLC33A1, CHST13, ITGA6, RAE1,
BTD, ELF2, TMSB4Y, DKK4, ZFAND6, CWF19L2, PLEKHH1, LRTM1, USP43, KRT86, RAP1B, KIF24, SLC25A32, ZNF277, REM1, ERMP1, GPRIN3, PAPPA2, NDUFA12, TBCK, RPL27A, ST3GAL1, ENTPD3, TRIM71, COX5B,
KCNA2, CLEC11A, FCN3, CYBRD1, HMGN1, MED17, STX6, EIF3H, SCUBE2, CASC3, NKX2-2, ARG2, SMPD1, ITGB4, CEP192, CEACAM4, LCE1C, FRMPD1, SSBP1, PTCD2, BID, TP53RK, SMC4, KIAA0232, OPN4,
SLC31A2, WSB1, RFT1, PIGP, ZNF32, ALDH2, PRKAG2, FHIT, SERBP1, NDUFS1, UBIAD1, DHRS1, OVCA2, SLC44A2, COL22A1, RASAL2, ADH6, KLK9, B9D1, SLC25A35, CMTM3, KLHDC8A, RBM4, BAIAP2L1, PI15,
IFNG, RPL13A, SNAP23, ZNF362, OR8B12, MAGOHB, FGF2, CDKL2, CCL7, PDLIM5, GPR142, KRTAP21-2, CYP2A6, ATL1, TRAF3IP2, UBL7, SMG6, ZZZ3, CAV1, APBA2, REG1A, SLC10A1, NGLY1, CDH6, CSAD,
VANGL1, SRPK1, KIR2DS4, SLC22A15, HS3ST1, SESN3, DOCK4, BTN3A3, TRIM2, ZNF579, TXNRD1, ANKMY2, SEMA3D, SLC5A9, WIZ, RBL1, CXCL5, EIF4E1B, ZSCAN18, LOXL4, MED27, CYP1A1, TM7SF3, OR4M1, ACYP2,
TAX1BP1, NFYB, PSMD9, CSTF2T, CNGA1, PKIB, SDR39U1, GUCY2D, OR5B21, SNX30, ROMO1, MARK1, WDR5B, RASL12, TPP2, CNNM1, FABP9, ABHD12, MAFB, BDH1, SNX21, WBP4, PCK1, VEPH1, INCENP,
SETD5, CBL, PFDN1, AKNA, GPSM2, ANKRD35, VN1R2, LCT, CORO6, F13A1, VIPR2, NCEH1, MYRIP, MKNK1, KLHL35, TNFAIP8, PMPCA, PWP1, POC1A, CPPED1, THPO, HPCAL1, NUDT7, CHMP4C, ZNF280A,
B3GALT1, DPAGT1, RASAL3, FAM91A1, PHIP, LIG1, XAF1, MYO16, SIGLEC1, PSMD6, EFHB, SERPINB4, PAXIP1, MLNR, FGD2, SCARF2, CCR3, GSC2, AP1G1, ECE2, TBX5, ASB6, PEX3, CIDEA, CD180,
IFNAR1, GNPNAT1, LDLRAD2, PC, HPD, ABLIM3, SLC25A13, GSG1, SPARC, RREB1, RPL7, ACADSB, SNRPG, TPRKB, TRAFD1, TTC38, ACTR2, TMEM205, GOPC, SCAMP2, SCAMP3, TNIK, KRT75, MRPS27, PITPNB,
CPEB4, MRPS11, LPIN2, DAPL1, AKR7A2, UGP2, EGFR, CATSPER3, UQCRC2, OXER1, CYTH3, GLRA3, HGF, NUP155, PHF12, LGR6, KLHL2, MED8, MYH4, SRRM4, ZDHHC1, IL2RA, SLC9A8, SCIN, RFPL4A,
CDH24, ASNSD1, CLASP1, VN1R4, PDE12, SLC25A6, INPP1, OR52M1, TBX2, LCK, FAM53C, EEF2K, NBPF10, NPAS4, PDLIM3, RABGGTA, ABCA10, FBP1, OR1L4, LCE3B, ZNF546, TMEM132C, WDR53, TMEM140, COMMD9,
NPTX1, SPRR2F, ANGPTL1, TUBB2B, DDX49, MED18, ADAMTS12, TAF6, OR10K2, DNAJA3, LY9, B3GALT5, OR8B8, SDHA, SULT1C4, HSCB, ERCC4, ADH4, CKMT1B, KRTAP10-10, APP, GIMAP2, SPDYC, GMNN, ENY2,
FIBP, PLA2G1B, GOLGA8A, EPB41L2, SPRED3, TRAPPC3, DIAPH3, CT45A6, RPL10A, FGF6, ADRB2, RCN3, LGI1, HABP4, PPT1, CCDC93, BHLHA15, SLC30A3, DOLPP1, SOX6, ATG12, SPATA19, ODF2L, RNASE1, LAMB4,
KRT6B, YDJC, EHBP1L1, SFTPB, NKX3-1, IQGAP2, RAB27A, GALR1, LRRC37B, ZDHHC21, ZBTB2, RHBDL1, NIN, FIBCD1, PTOV1, LRRC17, ZNF610, SNX31, TMEM207, SLC25A20, COG1, MGMT, SLC5A4, FKTN, TM4SF19,
ZFP36L2, ATP6V0D1, ACAN, EXOC1, NCOA2, XRCC1, DENND5B, BTNL9, LAMA5, NRP2, ZNF17, PRKAG1, MYEF2, MKI67, CYP4B1, KLF6, DUT, TMEM144, BAG4, NEK3, ABCA9, DDX59, NUP107, PSG8, GAB2,
GLIPR1L2, OR5H6, NFE2, WNT3A, S100A11, TMEM37, PRLH, PRSS1, WLS, PISD, TP53BP2, SLC4A1, NR2F1, SGPP1, IFNK, WWC1, FAM181A, POTED, STARD10, NFIB, CAPN9, SCPEP1, SLC36A1, RGS5, RSAD2,
GUSB, MYL9, DLD, PRRX1
